PD178850
Homo sapiens, Probes & Drugs

Targets (5):
- DRD2 (dopamine receptor D2): cellular pActivity 7.68
- HTR1A (5-hydroxytryptamine receptor 1A): biochemical pActivity 6.6
- HTR2A (5-hydroxytryptamine receptor 2A): biochemical pActivity 5.48
- HTR2B (5-hydroxytryptamine receptor 2B): biochemical pActivity 5.48
- HTR2C (5-hydroxytryptamine receptor 2C): biochemical pActivity 5.48
